# transcription export complex

Organism: Dictyostelium discoideum
Source: Gene Ontology annotations
Aspect: cellular component
Evidence codes: IBA biological aspect of ancestor

The transcription export (TREX) complex couples transcription elongation by RNA polymerase II to mRNA export. The complex associates with the polymerase and travels with it along the length of the transcribed gene. TREX is composed of the THO transcription elongation complex as well as other proteins that couple THO to mRNA export proteins. The TREX complex is known to be found in a wide range of eukaryotes, including S. cerevisiae and metazoans.

Genes annotated directly (1):
- thoc6 (WD40 repeat-containing protein): part of, IBA

Further genes annotated to more specific terms (8):
- DDB_G0267642 (hypothetical protein)
- DDB_G0276031 (WD40 repeat-containing protein)
- DDB_G0278851 (hypothetical protein)
- DDB_G0279367 (hypothetical protein)
- DDB_G0288355 (RmlC-like cupin family protein)
- thoc1 (hypothetical protein)
- thoc2 (hypothetical protein)
- thoc7 (hypothetical protein)

Identifier: GO:0000346
Synonyms: TREX complex
Parent terms: is a nuclear protein-containing complex
Child terms with annotated genes: THO complex part of transcription export complex (8)
